ZNF654 (zinc finger protein 654)
Homo sapiens, ChEA3 tissue library, pancreas

Content: genes co-expressed with the factor in samples of this tissue

Co-expressed genes (300):
LYSMD3, SOCS4, SOS2, RAB30, TMEM170B, KDM7A, PPP4R3B, SPOPL, GTF2A1, RNF111, FBXO30, ZFP28, ZNF148, METTL14, ZNF510, TRIM23, VCPIP1, ATF2, UBR3, PUM2, RC3H2, CNOT6L, SENP6, SYNJ1, CPEB2,
CEP120, IPMK, TNKS2, GNA13, BRAF, SMCR8, ZBTB6, RABEP1, MSL2, MAP3K2, AFF1, DPP8, LIG4, ZNF81, HIPK3, SUCO, AFF4, MED13, TBCEL, TRAPPC8, WDR47, PJA2, ZNF25, PKIA, USP38,
PPP1CB, BRAP, HIPK1, TASOR, SAMTOR, CRNKL1, ZRANB1, ANKRD13C, RRM2B, GZF1, HECTD2, VPS54, EPS15, PIK3CA, YTHDF3, PPM1A, USP47, ZNF175, KDM4C, TAB2, USP12, EPB41L3, G3BP2, NR3C1, LIMCH1,
SMARCA5, USP34, MARCHF8, RAB3GAP2, CAPN7, ACBD3, AFTPH, VIRMA, SNX25, ZHX1, PRKD3, SEC24B, KBTBD8, EPC2, EXOC5, SHOC2, UBQLN1, ZFP3, IL6ST, PLEKHF2, HCFC2, AP1G1, MSANTD4, EFL1, TNKS,
SPTY2D1, KIAA0232, FOXJ3, CSDE1, PLCL2, SNX13, DNAJC6, XRN1, KAT6A, LACC1, AGFG1, MTRF1L, WAPL, ARFGEF1, PTBP3, KLHL2, WAC, FBXO38, TOP2B, RANBP2, RNF6, C21orf91, CERT1, LRRC37A16P, AKAP11,
KLHDC10, PRKAR1A, ARHGEF12, PTPN11, USP25, ASB7, THAP5, LONRF1, EAF1, GCC1, MTMR6, MED23, ARL15, FEM1B, STXBP5, RAPGEF6, TAPT1, POLR2M, ZXDA, CREB1, PAFAH1B1, ZNF304, RNF11, BMAL1, EIF4E3,
ATP6V1B2, AKT3, PPP1R21, FHIP2A, CSNK1G1, PRDM4, DDX6, ZFR, ZMYND11, MAP2, JAZF1, BICRAL, SECISBP2L, MAP2K4, MAP4K5, TENT4B, ECPAS, RASGRP1, KAT2B, RAB8B, ZDHHC21, ZNF24, RSBN1, ARL8B, APPL1,
PNRC2, SGMS1, GPRASP3, CDC42SE2, TBC1D9, ATP7A, FAM120B, ZC3H7A, CPEB4, ZNF41, PAPOLA, ZC3H12C, GOLM2, FOXN2, FAM47E-STBD1, SMAD4, PDZD8, DIP2B, GRK3, PPP4R3A, RPS6KA3, NCOA4, POLK, NR2C2, SCAF8,
MTMR3, FNDC3A, HELQ, R3HCC1L, AGGF1, ZNF79, SLC25A46, FYTTD1, NCOA1, UFL1, PDS5B, AP4E1, UBR5, APC, ZNF132, FRS2, LIN54, CGGBP1, MFSD6, MARCHF7, ARCN1, BLTP3B, VAPB, YTHDC2, DMXL1,
UBR1, RAB3GAP1, EFR3A, RBM18, CUL3, IKZF5, ASXL2, SACM1L, TBC1D23, RYBP, NR3C2, JAK1, MANEA, DCUN1D4, AP5M1, SETX, GABPA, BCOR, STAM2, STAG1, SERINC1, ZBTB21, SOS1, MEF2A, MOB1B,
SNRK, FAM135A, PURB, USP15, CERKL, MID2, ZNF407, MIGA1, GPRIN3, ZCCHC2, PGGT1B, BAG5, ARHGEF3, MEGF9, MIER1, NCOA3, SMAD5, ATOSA, ELL2, SYT4, DOCK10, ARFGEF2, TBK1, USP32, ZNF800,
DENND4C, UBL3, PTEN, RAB27A, PARP8, GSK3B, MKLN1, GNG2, DYRK2, PIKFYVE, SOCS5, FAM91A1, PHTF2, LRRC8B, SMARCA2, FAM169A, ACVR1, UBR2, SSX2IP, GOPC, SCYL2, RELCH, CLCN3, EIF4B, HEATR5B
